Set: GUSB
Species: Homo sapiens
Database: Harmonizome dataset Pathway Commons Protein-Protein Interactions
Description: glucuronidase, beta. This gene encodes a hydrolase that degrades glycosaminoglycans, including heparan sulfate, dermatan sulfate, and chondroitin-4,6-sulfate. The enzyme forms a homotetramer that is localized to the lysosome. Mutations in this gene result in mucopolysaccharidosis type VII. Alternative splicing results in multiple transcript variants. There are many pseudogenes of this locus in the human genome.[provided by RefSeq, May 2014] (NCBI Entrez Gene Database, 2990)
Link: http://www.ncbi.nlm.nih.gov/gene/2990
Set type: interacting protein
Association: protein-protein associations from low-throughput or high-throughput protein-protein interaction data
Measurement: association by data aggregation

Genes (137):
PLOD1, GLMP, HEXA, PRTN3, TREML2, BSG, GBA1, CLPTM1, NCSTN, PLXNB2, COL5A1, PIGS, IGF2R, LGALS3BP, SEL1L, GAPDH, FKBP9, PIGT, PLOD2, SIAE, VPS37C, BTD, NPC1, STOM, APOD,
CYP19A1, FBN1, ATP6AP1, CLN5, ICAM1, ATP6V0D1, GNS, GLB1, CD109, DSG1, TUBB4A, HSPD1, UBC, ECE1, CTSD, ADNP, PODXL2, AZU1, LAMP1, TSPEAR, SLC3A2, LAMA5, DDOST, PPT1, P4HA2,
HSP90B1, TFRC, CRTAP, MAN2B1, ALPP, ITGA5, SCARB2, NCEH1, CLU, LAMC1, TMX3, ADGRE5, NOMO1, POFUT4, STT3A, LNPEP, HYOU1, ITGB1, ACTB, A2M, SGSH, CKMT1A, ERO1A, SLC25A6, P4HTM,
P4HA1, ATP1B3, GIT2, FKBP10, MPO, P3H1, BTN2A1, DNASE2, EMC1, ACP2, HSPA13, SCARB1, CD44, TUBB, TPBG, SLC25A5, CD276, MAOA, DLST, L1CAM, ATP6V1A, APMAP, SUMF1, CTSG, PCYOX1,
CYP11A1, FBXO6, MARCKS, PRKACA, TXNDC15, FOLR1, NUP210, TPP1, ARL8B, ATP5F1A, LAMP2, CES1, DPP7, ATP6V1B2, CAPN6, GAA, PLA2G15, SSR1, PSAP, COLGALT1, ASAH1, STT3B, ITGA3, PIGR, ITGAV,
HNF4A, VDAC1, PLOD3, STS, ATP5F1B, SETD3, HSPA5, M6PR, EYS, SERPINA1, SUN2, CD36
